circulatory system development
Xenopus tropicalis, Gene Ontology annotations

The process whose specific outcome is the progression of the circulatory system over time, from its formation to the mature structure. The circulatory system is the organ system that passes nutrients (such as amino acids and electrolytes), gases, hormones, blood cells, etc. to and from cells in the body to help fight diseases and help stabilize body temperature and pH to maintain homeostasis.

Identifier: GO:0072359
Parent terms: is a system development; is a animal gross anatomical part developmental process
Child terms with annotated genes: vasculature development (74); heart development (122)
Aspect: biological process
Evidence codes: IBA biological aspect of ancestor; IEA electronic annotation; ISS sequence or structural similarity

Genes annotated directly (5):
- slc2a12 (solute carrier family 2 (facilitated glucose transporter), member 12): involved in, IBA
- slc2a10 (solute carrier family 2 (facilitated glucose transporter), member 10): acts upstream of or within, IEA | involved in, IBA
- hey2 (hes related family bHLH transcription factor with YRPW motif 2): involved in, IBA
- ubiad1 (UbiA prenyltransferase domain containing 1): acts upstream of or within, ISS
- dlst (dihydrolipoamide S-succinyltransferase (E2 component of 2-oxo-glutarate complex)): involved in, IBA

Genes annotated directly: acts upstream of or within, IEA (4):
hspg2, aplnr, notch1, wt1

Further genes annotated to more specific terms (187):
ackr3, acvr1, acvrl1, adap2, adgra2, aga, alpk3, amot, amotl1, amotl2, angpt1, angpt2, apela, apold1, bcor, birc5, bmp2, bmp4, bmp5, bmp6, bmp7, bmp7.2, bmpr2, c1galt1, cacybp,
calhm4, ccbe1, ccdc40, ccm2, ccm2l, cemip2, cer1, cftr, chd7, cited2, ctnnd1, dand5, daw1, dchs1, dchs2, dipk2a, dnaaf4, dnal4, dzip1l, e2f7, e2f8, efnb2, egfl7, epas1, esm1,
fat4, fbxw7, fgfr2, fhod3, flrt3, flt4, fn1, foxc2, foxn4, fzd4, galnt11, gata5, gja1, gja5, hand1, hand2, heg1, hhex, hmcn1, hpse, hspb7, htr2b, ift122, itga2b, itga5,
itgav, jag1, kat2b, kdm6a, kdm6b, kdr, kdrl, lama1, ldb3, LOC100485637, LOC100485879, LOC100486030, LOC100486174, LOC100486323, LOC101731483, LOC105948415, LOC108648942, loxl2, magoh, mef2a, mef2c, mef2d, meis1, mesp2, mespa,
mespb, mink1, mybpc3, mybph, myl2, myl7, mylk2, mylk3, myocd, nebl, nek8, nipbl, nodal1, notch3, nrap, nrg1, nrp1, nrp2, obscn, olfm1, osr1, pdcl3, pdgfa, pdgfb, pdgfrb,
pdlim1, pdlim3, pdlim4, pdlim5, pknox1, pkp2, plekhg5, popdc1, popdc2, popdc3, prcp, prmt1, prox1, ptger3, ptprb, ramp2, rasip1, reck, rnf213, rnf213.2, sall1, scg2, setdb2, sgcd, sgcg,
sgcz, smyd1, smyd2, smyd3, smyd4, sox17a, sox18, sox7, sox9, speg, srf, tab2, tbx20, tbx4, tbx5, tbxt, tbxt.2, tcap, tcf21, tek, tfap2b, tgfb1, tgfb2, tgfbr1, tgfbr2,
tgfbr2l, tmem204, tmem65, ttn, vegfa, vegfb, vegfd, wnt11, XB5871033, zdhhc16, zfpm1, zfpm2
